Factor: AFF4 (ALF transcription elongation factor 4)
Organism: Homo sapiens
Source: GTRD 20.06 (part 5 of 6)
Method: at least one ChIP-seq meta-cluster of the factor in the promoter, -1000 to +100 bp from the transcription start site

Bound genes, continued:
FBLN1, DIRC3, ISOC1, AC090409.1, EPHA8, ITPKA, MIR23A, ZNF200, ATP5F1D, SLFN5, MLST8, LARS1, SORCS3, YME1L1, CYP2S1, TAF1A-AS1, CFAP53, ENSG00000239911, PTPRD-DT, ZNF703, DUT, PRSS12, DDX39B-AS1, ENSG00000173366, ENSG00000204791,
F2RL3, ZFP64, RIOK2, KRT7, MIR193A, NREP, ZNF488, FBXL12, PLAG1, RUNX3, ZNF644, IGSF8, GGA3, SLC7A1, NPL, NCOR2, TMCO6, MMUT, FAM91A1, ZNF165, TZMP1, CCZ1B, ZNF791, ENSG00000260537, MISP3,
H2BC14, SEC23A, MILIP, ENSG00000279086, EIF4EBP3, LINC01140, ATP2B1-AS1, IER5, MYH9, RAB40B, GLYCTK, KLHL12, ARL1, ENSG00000277994, EIF1B, ELP5, TMEM240, CPSF6, SLC25A5-AS1, SDHAP1, PLLP, ENSG00000273106, CHCHD2, UEVLD, KRTAP5-5,
PMF1, ATP2B1, EMG1-1, ENSG00000273432, ENSG00000255292, ZNF518B, PPP1R26-AS1, ZNF354A, HCRTR1, ENSG00000278404, KIRREL3-AS3, TRHDE, AC026191.1, SSH2, FAAH2, TOMM6, SFT2D1, CALML4, FAM111A-DT, ANKLE2, SCARNA17, PDCD10, IFT74-AS1, SNORD60, ATP5MK,
LOC101927993, SC5D, GALNS, STARD8, LONP1, DUSP6, SRFBP1, DYNC1H1, PPP1R14D, DISP3, KIFC3, SYNGAP1, ARID1A, ARHGEF1, PAM16, GPR3, ZNF281, AC092807.3, ENSG00000254678, Telomerase-vert, METTL3, VMA22, IFI16, BUD13, MMP24OS,
P2RY11, MAN2B2, ELP6, NOP14, NSUN4, AC016735.1, RRP7BP, TMEM231, MIR4632, LOC124901405, CYP17A1, AL358933.1, ITGA9, AL592146.1, NPTX1, TUSC2, HOXA11, CCNH, SRXN1, AC245014.1, CIAPIN1, CLN8, ATP8B1-AS1, SLC46A1, C17orf100,
ENSG00000271741, GOSR2, PNPLA3, MRM2, LOC124909376, TIMM21, H2AC17, RPL23AP7, AL080276.2, AC091133.3, CLPP, CHML, RPL32P3, AC018926.2, ENSG00000270316, ENSG00000258376, POLD3, PSG4, MMADHC-DT, TALDO1, FAM184A, AC021549.1, ENSG00000279753, ENSG00000234076, PCBP2,
REM2, WHR1, FBXO46, PHAX, DYNC2H1, UXS1, SHH, CHKB-DT, ANXA3, MSANTD1, SBF2-AS1, MORN3, VASN, RAP2B, ENSG00000251298, ACTG1P25, SIX3-AS1, PPP1R8, ZBED5, PLBD2, SNORD28, HMBS, TMEM232, HNRNPA0, ACSL3,
ENSG00000281010, CDHR5, REXO1, LINC02739, SIPA1L1, SMIM5, GRK4, NTPCR, UBP1, RPS2P37, RFX4, GBP4, FTH1, AP000944.1, XRCC4, ATP1B2, AKR1B10, IGFLR1, AFMID, HBM, PRRT1, SYTL4, SFXN1, GZF1, INHBB,
MIR1470, HYMAI, STXBP4, FXYD2, AK1, SMYD5, SATB2, HERC5, ENSG00000270324, ADD1, GRM7, SLC26A11, RFWD3, AC093152.1, ADH5, OR7E14P, IFT80, ADSS1, SFN, LINC01381, BICDL2, RNF121, NGRN, EOMES, GLCCI1,
ATAD3A, ENSG00000233203, ANXA2R-AS1, BX323046.1, TTC19, MBD5, GIHCG, GNS, NTAQ1, BUD23, NABP2, DCTN1, SACM1L, MAP2K6, ANKRD13D, YPEL1, HMMR, ENSG00000243479, YY1, PTMS, AL160408.2, TIMM10B, SNX10-AS1, SEPTIN7P9, EPN2,
MT-ND1, ENSG00000227671, TRIM16, HSD17B6, HTR5A, FGF4, COXFA4L3, STPG2, TMEM250, DHX40, COMMD4, DARS1-AS1, AL390866.1, RAPGEFL1, TMEM253, TRIM9, SERPING1, SPTB, DCUN1D3, ENSG00000228043, ADARB1, SNORA6, ADPGK-AS1, SLC35F3, USP37,
ZBTB44-DT, CTNNBIP1-AS1, REPS2, NRBP2, RGS3, LOC105372430, CILP2, KPNB1-DT, ENSG00000267140, ENSG00000260565, BEX2, FOXC1, RNF4, ZNF577, HOTAIRM1, TRIP11, EHD2, TRIM4, FAM13B, RNU5F-2P, NOVA1-DT, ENSG00000226767, SUMO2, BPHL, SMC1A,
ADAMTS15, CASP9, MYZAP, SFXN5, HNRNPH2, PRKRIP1, CRTC2, WHAMM, ENSG00000243243, ZSWIM1, ADSS2, MFAP1, PIK3R5, DOP1A, TBL2, EIF2B2, LOC105377155, ENSG00000280129, NEU2, CNGA1, ENSG00000230438, FCHO2, EFR3B, CASKIN1, ABHD10,
DNALI1, NTF4, ENSG00000253720, PJA2, CDK1, ENSG00000272869, KCNJ11, LINC02614, EPHX1, THAP3, PABPC1L, AC245014.3, RCAN3, STX6, SMAD9, EGR1, ENSG00000223495, SLC25A26, AC020922.4, AL392172.1, DCLK3, PIGC, CSPG4, CHAC1, PPP1R12C,
ANAPC5, CCT6A, ENSG00000213888, SHFL, SAP30, TMEM170B, ENSG00000233825, PIK3R2, FLI1, ARHGDIA, MYO18A, FAM76B, ENSG00000261071, ERG28, ENTPD6, STUB1-DT, MDGA2, AL022157.1, TCAM1P, TMEM33, ENSG00000283422, JAK1, ENSG00000283151, SLCO2A1, NTSR1,
METTL4, ENSG00000255050, ENSG00000272145, KIF22, LRRD1, ENSG00000226539, CREG2, SND1, KHDC4, CACNA1B, RBM27-POU4F3, TJP3, ATE1, LINC02742, CHST12, RBM6, ENSG00000246560, CCDC9, PAX8-AS1, TMED7-TICAM2, ENSG00000217566, ENSG00000186301, SPIN2B, LINC01342, MMP25,
AC017100.1, COMT, DNASE2, ENSG00000231909, ATP5MJ, SMG1, KLF16, FBXO44, CRYGD, RIC3, RAB36, XPNPEP3, CATSPER1, AIMP1, SPRED3, SPRTN, ILF3-DT, TUBA8, MIR6781, YEATS4, ORC6, NBDY, PPM1J, CACFD1, COX15,
CKM, F2RL1, COL16A1, ARL5A, HMGCS1, CEP83-DT, GBA1, LOC124900449, LYPLAL1, KCNH8, MANEA-DT, MAP4K5, VHL, GRIK3, UTP4, LGI2, MRPL54, AC117394.2, C19orf85, CRLF3, GMPR, SIX1, CDCA5, PTEN, SS18,
NIPAL3, GIPC1, KLRK1, ABHD16A, CEP295, TMEM14B, AC079305.3, AC104695.4, JKAMP, MDH1B, ENSG00000226200, NDUFA10, AL161937.1, HCFC1, COQ7, TSPAN4, SOX3, NR1H2, FAM199X, WDR4, SMU1, LAMTOR1, CENATAC, KCNK4, CPT2,
MIR4795, LARP7, LCOR, MGST3, CNOT3, FKBP9, SDR39U1, AC132872.3, FIBP, INPP5J, ENSG00000264860, ATP2C2, TUBA3FP, SH3RF2, THYN1, ENSG00000245904, DHX34, SLC25A14, HBP1, STX5-DT, GCLC, DSCC1, LINC02226, ZBBX, ARMH1,
LYN, AJM1, RICTOR, TAF8, PUS7L, SAP30L-AS1, CCDC28A-AS1, DYRK4, NEK11, RPL10P15, SLC41A1, SLC9B1, CUL9, TINAGL1, STXBP5, RDH11, ENSG00000267480, RNF6, ZNF664, ARL15, ECSIT, SNORD54, ZDHHC21, TMEM8B, TMC4,
AL355297.2, ENSG00000254635, LDLRAD4, GAS2L1, TMEM167A, WSB1, BROX, ENSG00000275157, PSME4, RUSC1, DIDO1, CLDN1, CCDC83, RPS15AP3, ZNF516, TNK2, NUP62, NUP210, MRPS5, KIAA0232, ENSG00000214269, CUEDC1, DAZAP1, SMS, CWC15,
DNAAF10, ATP6V1H, FBXW11, HSPBP1, DDX21, MTIF3, MRPS30-DT, SPOPL, THUMPD3-AS1, HOXD4, FAM117A, ENSG00000226747, EPRS1, LOC101927572, REEP4, RAB11FIP3, FGF19, CASD1, TBC1D15, FAM193B, ARHGEF3, SERTAD2, POLR2I, ZAR1L, PHOSPHO2,
ZNF500, IFNL2, ENSG00000267773, PRDX6, ING3, ATF1, LOC124901604, COG7, STK11, ACTR2, DCTN6, UBE2D3, IRAG1-AS1, GANC, SRRM2-AS1, ID2-AS1, CDRT15P3, VEGFA, KCNH1, ITGB3BP, ZDHHC6, FH, RNF220, ADHFE1, ARL3,
TAF1D, TRMT6, AC022613.2, ODAD1, ENSG00000226445, TSC1, ATP2A1-AS1, ALKBH2, SARS2, ITGA3, KLHL2, CTNND2, SYNPO, SEC24C, CNTFR, SYT7, EZR, ACBD3, TEDC2, FARSA, HDAC1, C3orf52, PKIB, ENSG00000271119, POLR2C,
C11orf91, AC002310.4, PAX5, LOC101929609, TUT4, AC074194.1, EXT2, ENSG00000267059, ST6GALNAC5, MAP2K1, DBI, AC126763.1, LYSET, METTL27, MTSS2, SNAPC2, SYNJ2BP-COX16, TMEM238, H2AC13, PATJ, LIMS1, SIAE, H3C7, ERCC2, SEC61A1,
HADHB, SLC38A6, TMEM184A, ZNF385C, CLCN2, FAUP4, TENT5C-DT, MAMSTR, ANKRD40, ARL2-SNX15, MATCAP1, MIR142HG, AMPH, CBY1, CABIN1, HERC1, ZNF410, METTL6, MIDEAS, UQCC1, SDCBP, KDM1A, ENSG00000242242, PDCD7, PYURF,
PRDM9, AC023790.2, HOXD13, DCAF17, RAB11B-AS1, ZNF420, SNX4, PLEKHA7, ENSG00000280890, LINC01229, CRISPLD2, MXD1, ENSG00000271918, ENSG00000283590, YOD1, MTA1, AL357033.1, RMND5B, RCOR3, ARVCF, MNT, RHOB, ENSG00000271784, RBM39, ERF,
PCDH8, NPHS2, ZFR, LINC-PINT, HSD3B7, ENSG00000244036, TRIM3, PRIMPOL, NIPAL1, LRRC23, AC004908.2, TSACC, GGTA1, PRDX2, ZNF419, ENSG00000272146, ZNF276, ODAD3, GTF2H2C, MAPK14, PADI2, SHC1, HORMAD2, FOXB2, BCR,
PARP12, MYOF, SLC25A40, CFAP73, IL15, ENSG00000139323, AC007375.3, KIF17, ZHX3, AC003101.2, GCDH, KANSL1L, PDIA5, ARMC6, PLPP4, AC009118.2, ENGASE, DAB2, ENSG00000249539, MCTP1, PRMT6, LINC02453, ADRA1D, SCFD1, SYT16,
AL513327.1, GNL2, TRIM28, AC020931.1, MIF, GPR19, MRPS31, CCDC28A, MT-CYB, NUP58, CHAMP1, ENSG00000242162, EED, SPINK2, LYRM4, RGMB-AS1, CHMP2A, FBXO10, ENSG00000256717, FRAS1, CARM1, MAGI2-AS3, GTF3C3, ENSG00000254481, ENSG00000267764,
CEBPB-AS1, CERKL, BCAR1, MTCL1, GPATCH2L, CACNA2D3, TLE4, ENSG00000275294, SVBP, PLS3, ENSG00000267552, KCNN1, TXNRD3, CHAC2, WRAP53, ENSG00000259054, C1GALT1, KMT5C, SLC44A2, CHST3, ZNF587B, TBP, ABCC8, NETO2, PLAGL1,
PPP1R11, PSMA3-AS1, KANSL2, ENSG00000246323, SPPL3, ENSG00000278982, POLR1F, TBX10, ENSG00000279257, MIR6860, KCNA1, MB, PPP1R13L, FAM174A-DT, POP1, BRPF3, SAR1A, PHYH, NCBP3, PRSS29P, C4orf36, MYH9-DT, ECEL1, INTS2, DYNC1LI2-DT,
MIR200CHG, PRPF31, THAP9-AS1, AL162311.3, DAAM1, HEYL, PPP3CC, PPP1R14A, OTUD6B-AS1, RTL8A, USP33, MIR31HG, SRSF11, POLR3D, CD47, SPESP1, LGALS3, RRP8, LRP5, SPTBN5, RPL37A-DT, ASAH2B, STK26, PPIEL, ENSG00000277602,
CFAP20, NPTN, STARD10, CERT1, NME3, CSNK1G3, RBL2, ENSG00000267321, ACD, DGAT2, RPL23AP8, XKR9, ENOPH1, ENSG00000276185, MCPH1-DT, CCDC154, JRK, MRTFA, SLC67A1, LEMD2, POLE4, CCND2, MCM8-AS1, ADGB, RAB30,
RBIS, NUMBL, SENP5, LOC93429, MZT2A, ASCC1, NCOA5, ENSG00000225413, ZNF680, DZIP1, GYG1, SALL4, ANKAR, ZCCHC24, CLDND1, SELENOW, AC018553.1, SBNO2, RNGTT, POLR2K, OLFM2, SNORA84, BCL6B, CAPZA1, RNY3,
ZDHHC2, GADD45GIP1, GFM2, MSANTD3, TANGO6, ENSG00000272135, AL136172.1, NDUFA6, RTN3, CPEB4, AS3MT, TMEFF1, AC004528.2, ENSG00000236008, ENSG00000276089, MIR378A, CERS6, ELN-AS1, PCNT, SFSWAP, ARMCX6, C9orf47, MGC16275, GPR183, DNM3,
ENSG00000227799, HOXC13, TIGAR, SLC25A46, TVP23C-CDRT4, KCNK10, SLC66A1LP, RBM14, ENSG00000251204, AC093627.3, MGME1, FHL1P1, USP7, MT-CO1, AL161772.1, ZNF692-DT, CAMKV, BNIP2, RTKN, BTD, ENSG00000255267, KISS1R, C9orf85, ENSG00000234775, AC006058.3,
ERG, EXD2, FTCDNL1, PLEKHG4, MRPS7, SP6, CDK12, SLC4A8, LINC02175, AL512598.1, ZNF8, ATP6V1E2, MAP3K9, GGNBP2, C1QL4, FRY, BRIX1P1, CAMK2D, NSD3, DCXR-DT, AGK-DT, AC243571.2, AC090844.2, TMX1, MALL,
PPP3CB-AS1, BCL2L2-PABPN1, KIF3C, MLF2, ENSG00000224886, KLHL21, PIR, AC005779.2, RNF138, LRP12, ENSG00000233008, TUBGCP2, FAF2, RPS12, RPL32, ZNF501, LINC00941, LINC02372, HCN3, NRG3, PFKFB2, PGS1, AL138767.1, CAMK2B, TRGV7,
ADAM23, CHMP7, AC025437.4, BNIP3, PLIN3, CC2D1A, HMGCL, ETFRF1, C7orf25, SYNDIG1, ADGRG1, RAB22A, ZFP41, CHTF18, ZNF324, CHORDC1, PPIP5K2, POLI, AFF4-DT, TUBA1B, FSD1L, UBXN2A, AC027801.3, MRPL49, RPLP2,
RNU6-220P, ACAA1, CFAP65, PRKCG, AL512380.2, CITED1, BAIAP2L1, ENSG00000238049, ANKRD13C-DT, AC097724.1, ACTL6B, AC016700.3, SNORA67, NAA15, AL139035.1, LRCH1, ANP32A, NMNAT1, ZNF235, HMCN2, ADCYAP1R1, HMGCLL1, APEX2, TUBA1C, NDUFAF1,
LRRC37A5P, NUAK2, CAPG, WWC2, PRR3, AL355581.1, MIR5787, NOTCH1, PLA2G7, FAT1, ENSG00000273537, ADAR, FOXP4-AS1, PTPRK, TAF9B, TMEM43, FBXL16, ENSG00000250256, GABARAPL2, ZMYM4, IVNS1ABP, CHRNB4, ZBED1, B3GNT3, RBM42,
CCDC122, SNRPA1-DT, FXYD5, AC015912.3, EML4, ABL1, ENSG00000250692, LOC107985020, TDRKH, CACNA1F, ENSG00000169084, LINC01833, AC069120.1, LOC122526780, RPPH1, USP32, ATF7, LTN1, DOK1, ENSG00000255835, MRPL36, SMIM26, PGM5P2, TUB, RBFOX2,
RNASE4, ENSG00000169093, RPS18, SPATA18, RNF180, ZNF529, STEAP1, PTH1R, CDK2, PPM1G, ENSG00000267110, MIR1284, MPHOSPH10, HSD11B1-AS1, KRT16, HMX2, WAPL-DT, APOBEC3F, NQO2-AS1, ARHGAP29-AS1, ELMO1, CLIC3, TTK, XNDC1N, SNX17,
RN7SL653P, NOP16, AP1M2, ACTR3, IGHD3-3, PTTG1, NXPH2, ENSG00000272933, FKBP10, SEC61G, MSL3P1, NDUFS7, KIF9, MARCHF6, MT-ND3, SLC7A5, FRMD3, TBC1D22A, SCARB1, TMEM39A, PIERCE2, CEMIP2, DDX11L10, SUMO1, PPP1R14B,
ENSG00000273184, AL450992.1, TOMM20L, SNORD12, MED12L, ENSG00000116957, ATG7, CSGALNACT1, LOC101927708, TTI2, EPPK1, ZNF254, ZNF57, HASPIN, CD302, SRSF1, THAP5, ENSG00000263252, PTPRB, ZMAT4, YIPF5, MFAP3, MAP2K7, ENSG00000234373, PIAS2,
N4BP2L2, AL391834.2, ZNF833P, NCAPH2, ENSG00000259251, RPS4X, MIER1, STAC, PRR11, INPP4A, AC022523.1, BCL2L12, PNP, SLC36A1, AC002470.1, ENSG00000261303, PPP1R15A, SLC22A31, ACAT2, SLC25A1, CRAT, PBX1, AP003119.1, ENSG00000244879, DDC-AS1,
ZNF18, SPAG8, ENSG00000249740, RIOK3, PARP6, MIR762, CLBA1, RASSF4, ABCF2, ZNF84-DT, CCDC77, ALG14, PRKAB1-AS1, HM13, BSCL2, HOOK3, LNCMB2, ZNF839, THRA, TPGS1, TRPT1, COL18A1, ABHD11, MINDY4, BX284668.6,
CIT, ENSG00000271099, DLGAP4, SNHG16, DIAPH1-AS1, LRRC71, CSTF3-DT, SERPINE2, LRWD1, USPL1, OS9, CAPZA2, STK24, ENSG00000279725, KATNAL2, AC004771.3, DMAC2, NXF1, AC018653.1, MIR4787, AHSA2P, ZBTB7A, EXOC1, MVD, CT70,
CES5A, CS, ENSG00000230910, HSPH1, AC092171.4, TMEM126A, UBE2F, R3HDM2-DT, WNK4, LIAT1, AP000864.1, ARRDC1, LINC03014, ELP3, CNPY1, TOMM20, RCOR2, AC018761.2, AK6, BACE2, STK35, MARF1, TEDC2-AS1, ATOSB, CAMTA2,
NIPA2, TMEM59, FAM187A, TOE1, PSMD11, UBE2Z, NUP54, ENSG00000271576, TREX1, NACC1, MAPK1IP1L, ENSG00000264300, H4C13, RNF19A, CRTAC1, POLB, TRUB2, FGD5-AS1, HSF1, MIB2, GPBP1L1, FRAT2, NKAPD1, LINC03033, C7orf57,
LRRN2, CNDP2, LINC00926, PSMG3, P4HA2, ENSG00000180385, SURF1, KCTD15, CEBPA, MOCS3, PIGW, ENSG00000270024, FMC1-LUC7L2, RPL21P125, EPS8L1, PKNOX2, MELK, PRKAA1, WASF3, DUSP1, CASC11, KCNK12, GCSH, NISCH, ZNF267,
ANP32E, ZNF3, ABCF3, CMBL, SHQ1, TIMM13, SNAPC5, STIL, COG2, RPS10-NUDT3, ENSG00000279689, LINC01639, HAPSTR2, AMOTL1, AL390774.2, MIR4453HG, H3C6, MEA1, HNRNPUL2, PVR, HPS6, AC093503.1, CYP1B1-AS1, AL031665.2, AC005342.1,
DCLK2, GOLGA7, AC126365.1, ENSG00000225969, FAM86C1P, SUPT20H, CPPED1, SOCS5, HNRNPA1, CD22, ACADM, POM121, ZNF318, AP4M1, IL23A, SOCS3-DT, USP25, NEDD8-MDP1, MYRIP, RBM48, TTC36-AS1, UBE2H, SGTB, ENSG00000225850, EFCAB12,
ROBO2, CSTBP1, ENSG00000253477, MIR4425, HCG27, CCDC14, EMC8, ENSG00000259275, SCLT1, BARX2, ENSG00000255641, NOLC1, TNNT2, KLHL17, SNORD17, CYB5A, PDS5A, CEP85, NECAP2, ZNF589, PIAS4, ARHGAP31-AS1, ENSG00000258072, SEC11C, SNX22,
ALG8, COMMD3, DTX3L, SYBU, SURF6, IBA57, SBDS, RALGAPA2, WAS, BICRA, PKD1L2, PINX1, SLC39A10, ZNF714, TBKBP1, PDIA4, AGPAT2, ENSG00000246100, SUSD6, HYOU1-AS1, PDK4, RAB30-DT, TDRP, ENSG00000198948, GGA1,
ENSG00000262633, SAMD4B, MIR3199-2, COX4I1, MYH10, FBN2, SLC71A1, TACC3, TFAP2A, DCUN1D2, RAD51B, NXN, UNC45A, IL17RD, SHROOM3, XPC, HADH, SEMA4C, MDP1, PUS7, ARHGAP20, MICU2, MRTO4, SCAPER, TLDC2,
PIPOX, FBXO8, SERINC1, CDH24, ATG4A, PDE7A, ENTREP2, LINC02798, NCK1, PRMT3, LCN2, MAMLD1, ZNF225, ECHDC1, HOXB-AS3, ENSG00000273784, FYCO1, NEK1, TBC1D8, GPALPP1, ELAVL4, NECAP1, ENSG00000120709, SVIP, TPM1,
B3GNT2, FAM204A, PPP4R2, ENSG00000267416, EFCAB6, NAA25, CCDC15, QSER1, CTDSPL, LINC01275, EIF4E2, ZNF784, FGF5, KCNJ14, AP003068.1, AC010336.3, HYI-AS1, STAT5B, ABRAXAS2, POFUT1, AURKB, SRBD1, SLC4A2, DAP3, GPER1,
COX10-DT, H2AC21, LOC730098, SH2D4A, KHDRBS3, AC093904.1, VEZF1, GORAB-AS1, LIPT2-AS1, ZFHX3, SLC5A6, RNVU1-26, C10orf95-AS1, ENSG00000272205, JPX, ENSG00000256591, TAF4, TACR2, ENSG00000268107, LINC03057, CLMN, AC005786.2, NME9, MKNK2, UBQLN4,
HAUS2, LINC01551, NAV1, TRMO, SEZ6L, PPP1R18, ACP1, LINC00857, KCNIP3, GLUL, CRACDL, TTC39A, CALD1, ZMYM1, FOXN4, OSER1-DT, ATP10D, PSD, VWA8-AS1, ENSG00000234816, E2F4, TRPS1, ZNF449, NTAN1, EVI5,
TBX2, IGSF9, PANK2, PLEKHM2, DCBLD1, GDF5, ENSG00000225675, GNAO1-DT, AC127002.2, ATXN7, OTUD6B, SCAND3-AS1, AL365356.4, FENDRR, ENSG00000273341, MTMR10, CDK7, FAM47E, TBC1D9, HAUS5, E2F2, ZNF180, GATM, RAB43, OASL,
RBM33, INO80C, SPMIP4, OIP5, C2orf42, NALCN, TSN, TOR1B, ENSG00000279601, CROCC2, UNC93B1, CCDC85B, AC005523.2, TMTC2, UGT3A1, ZNF394, PARVA, DTYMK, CPT1B, CD274, AP001267.1, TRNT1, ASAP3, DLX2, ZNF74,
TRIR, CD276, IL5, SLCO2B1, ENSG00000257512, EDF1, ZFPL1, LTBP1, DOCK7-DT, AC008115.1, RNVU1-21, CCDC3, ENSG00000245958, SULF2, FAM78A, PPP6R2, ENSG00000259467, ENSG00000224128, ENSG00000256206, NAPRT, NSMCE1-DT, RBM27, BBX, H4C6, SRPK1,
AC067751.1, ENSG00000264589, MUS81, ENSG00000265028, HOMER2, MRPS31P5, SLC8A2, C8orf88, ENSG00000245281, AJ003147.1, CPB2-AS1, AC074050.2, SELENOF, RN7SKP92, ENSG00000254771, RP2, SMARCC1, MED31, CALM1, TCIM, LGR6, NOG, PMF1-BGLAP, ENSG00000259522, AIFM2,
GALC, DNPEP-AS1, DZANK1, RABGGTB, PWP1, AC015871.4, PRSS16, PCBD1, CHCHD3, ZNF432, ENSG00000231547, ITIH4, ST3GAL5, ENSG00000206828, EIF5A2, ENSG00000250222, GRHL1, ANKRD11, HNRNPLL, MAX, ZNF768, SEC24A, RINT1, DYNC1I1, SERBP1,
TMEM184B, AC008914.1, ENSG00000214380, MAPKAPK5-AS1, LINC01336, POMT2, PDLIM2, ENSG00000231916, MT-TD, HPS1, CAV2-DT, GNPAT, ENSG00000263017, ATP5PO, UBR4, TANGO2, NUCB1, MAML1, PPP2R5D, UBE2R2, SCAANT1, CCDC106, ZC3H3, CENPE, QKI,
MCOLN1, IDH1-AS1, ENSG00000247735, ENSG00000188086, DNAL1, A1BG-AS1, TMEM18, PLEKHM1P1, ENSG00000250238, LETMD1, FLJ16779, CYCS, YWHAZ, ZNF184, ADGRE5, ENSG00000225984, ZFYVE21, CCDC93, YES1, CCDC9B, PLEKHA3, DNMT1, ENDOV, AC137630.2, NDST2,
RNU1-88P, MRFAP1L2, ADGRL1-AS1, SNRPF, ULBP1, ENSG00000257477, CBLN1, HSPA2, KLHL20, ENSG00000205622, ETFDH, KCNQ5, ENSG00000231294, OSGIN2, PFN2, FANCB, FOXK1, EIF3M, H4C3, SEC14L1, KLHL27, CUTC, CUX1, LINC02611, ALG10,
NOP58, ENSG00000234279, MDGA1, NADK2, TMEM62, ZNF620, FAM21EP, TMSB15B, INHA, RPS28, ARHGEF39, HMGCR, RNA5SP18, GXYLT1, FN3K, ENSG00000256594, ENSG00000283515, SUGT1P1, VMAC, AC010735.2, APOLD1, TLE3, POFUT2, TRIM45, JPH1,
FUNDC1, ANKRD24, SNAP91, ITGAE, GSTM3, PACS1, CTSW, ROR2, NSMCE4A, CEP350, MORF4L1, CAPN5, G6PD, PSMA1, TLK2, ARL6IP5, ENSG00000231550, STX7, SH3PXD2A-AS1, MARS2, SOCS2-AS1, AC012615.1, SNORD18A, SLC25A17, ARMH3,
AC068418.1, AC008738.2, PAN2, AL645924.1, C6orf62, ZC3H12A, ATG3, RN7SK, ENSG00000257622, LIFR, FGD2, APPL2, ENSG00000278334, SNORA14B, EMX2, ENPP3, ENSG00000269038, NECTIN1-AS1, TSEN34, CDKN2B-AS1, EMC6, MUC3A, PPIL6, AVEN, ENSG00000274259,
TFIP11, AC130343.2, DHRS4-AS1, GIT2, WBP1, TOR1AIP1, LLPH-DT, PPME1, SH3BGR, FSCN2, NUP50-DT, ENSG00000226356, PTGES2, NFS1, DOK3, RAI14, EME2, KLRC2, TRAPPC2, OGFR, ANXA2, TLE2, EML2, VSIR, ENSG00000196741,
THSD1, AL357314.1, AC016257.1, ENSG00000250339, TSG101, NRIP3-DT, OTULIN-DT, SPATA24, NAGPA-AS1, KBTBD3, CCND3, OSTF1, SDC2, NUP153, USP9X, AQP3, SMG7-AS1, YIPF4, SNAI3, AC022395.1, KCNJ4, STAG3L5P, TNFAIP3, PEX16, RALGAPB,
AC079328.2, MAP1LC3A, PRSS36, MT-TC, IGF2BP2, LOC101929408, POU3F3, ENSG00000255145, GPATCH2, TMEM234, TMC8, ZNF207, AC112220.2, CENPK, GSTA4, TOMM5, STMND1, C14orf132, TM2D1, ARHGEF10L, FOXRED2, SPACA9, AC138466.1, AC084018.1, ENTREP3,
ALG11, HDAC11, PPP4R3B-DT, TMEM209, MIR4435-2HG, ENSG00000230914, CCT7, NFKBIA, SLPI, EBF4, CENPC, LRRC47, RNU12, ENSG00000226853, OAS2, LMO2, SYT9, AKAP1-DT, POGLUT2, ANKRD52, ARHGAP33, ENSG00000272734, ENSG00000198211, UIMC1, PPP2R3A,
ENSG00000225511, Z93930.2, ENSG00000250629, NR2C2, AL136301.1, NCOA1, TENT4B, ENSG00000271474, KLF5, GOLGA4-AS1, ATL3, CYKILR, IMMT, FIBCD1, MTAP, AGGF1, ENSG00000259687, NEMP2, ZFAS1, CCDC88C-DT, FEM1B, LZTS3, PDZD9, TANK, SUMF2,
AL512625.2, CXXC4, NARS2, FHOD3, GNPDA2, CHD9, DYNLRB1, ESRP1, ADGRL1, BRCC3, FBXO33, AC211433.2, PDXDC1, FAM219B, SRP54, NAP1L2, AC003986.3, TMX2-CTNND1, AL138762.1, INTS9, DAB1, KDM7A-DT, ENSG00000278572, RBM25, PPM1F,
ENSG00000255992, SUPV3L1, SCD, UACA, PATZ1, THAP2, BLTP3B-DT, WARS2-AS1, GOLGA5, TNFRSF8, TMEM129, HYOU1, MPHOSPH9, ENSG00000246334, KHDC1-AS1, EEF1A1, SLC41A3, PPTC7, ZNF627, AC135050.3, NSD1, KANSL1-AS1, BICRA-AS2, CTR9, ZNF7,
MTNAP1, ENSG00000260714, EXOC3L1, RABEP1, CCDC177, ADRA1B, SVIL, CCDC171, MTREX, TKT, MRPS26, DLST, NKAP, LINC01270, ESPN, APTR, PSENEN, RCBTB2, SNX32, MEN1, ZNF503-AS1, IQGAP1, BMI1, BAG3, HTATIP2,
CDC23, IPO4, MIR4466, PET100, NDUFA6-DT, PSPC1, ENSG00000228144, FAM151B-DT, MYL12B, TECPR1, PANK4, RAB10, ENSG00000224232, TXNL4B, NDUFAF7, GCHFR, ZNF521, HHEX, ARFGEF2, HSD17B10, MPHOSPH6, TAPT1, NEDD4L, PRMT9, RARA,
PELP1, AP000697.1, SYS1, MRGPRG-AS1, CIDEB, SZT2, DCTN4, GOLT1B, GFM1, RAG1, PPM1H, CXXC5, ZNF33B, AURKAIP1, POLE, AL137856.1, APCDD1, UBIAD1, PTRH2, CHD1, ABTB1, CRISPLD1, DISP2, LZTS1, SAAL1,
TRAM2-AS1, MGAT4B, NDUFB7, ENSG00000276586, FHIP2B, DHX8, POLR1HASP, NRXN1-DT, DCAF15, PSEN1, DNAJB9, KCMF1, DHX32, CNTNAP5-DT, SGCE, GPR137, MYL12A, ENSG00000272677, NF1, CHEK2, TUBGCP3, ENSG00000278050, EXOC3L4, ENSG00000257155, NPW,
UBE2Q2, ABCA1, SLC52A2, MAPRE2, NUDT21, KIAA2013P1, GLS, PPARGC1A, NECAB2, PEX14, DENND6B, SMCR8, TMEM205, CTNNA2, ZNF485, GTPBP3, MTCO1P55, LOC102724023, FOXD3, PDHA1, MAVS, MPZL3, ENSG00000111850, AMPD2, HTT,
ZEB2, TIMM23B, PLCH2, SH3GL3, BSN-DT, COA8, CMTM6, DCTN2, TRAPPC1, POLR3GL, CAND2, LTO1, ENSG00000224963, PSMD4, RRAGB, ENSG00000272692, PDIA3, TRIB2, AC008438.2, RBMS3-AS3, PTOV1-AS1, ENTR1, BLOC1S1, TVP23B, MAP1B,
DDHD1-DT, IL17REL, KDM2B, HBEGF, ENSG00000243501, ARRDC3-AS1, TPGS2, MIR153-1, HOXB3, ENSG00000253603, PNPT1, ERCC5, KREMEN1, TAMM41, JAKMIP2-AS1, PSMB3, AC016252.1, CYB5R5, ENTPD1-AS1, AC079447.1, ENSG00000240006, NPHP4, KLC3, ENSG00000273142, AC005486.1,
CLIC1, CCDC107, SCAF11, GNRHR2, RBMXL1, DENND1A, CFAP20DC, HNRNPD, TNFRSF10B, KDM3B, ZNF608, F8, CCNI2, H2BC3, SHPK, MRPL44, PARD6B, DNAJC8, LYRM2, RESF1, NUP43, RBPMS-AS1, NRXN2, NYAP1, ARHGAP31,
CAMK2N1, HEY2-AS1, ENSG00000242255, ANKMY2, USP44, ENSG00000267168, LCLAT1, SUOX, RIC1, ENSG00000267570, DNAJC25-GNG10, GFPT2, C19orf38, MCCC2, PTMA, GNAL, POLD1, EPO, ZNF302, EFNA5, CIAO2B, CDK9, KLHDC8B, RAB33B, PLAA,
VAMP4, CCNG2, NCOA4, CENPO, PURA, TTYH1, PI4K2B, SLC5A3, SIRT5, EBF2, PIP4P1, CXXC1, CEACAM21, TBC1D13, VIPR1, RAE1, HMGN1P32, AC115618.1, PRAC1, SLC9A3-OT1, ENSG00000260806, CEPT1, SETD1A, TM7SF3, REPS1,
ENSG00000253125, TARS3, RPS3, PAM, EFHD1, PITPNM1, ENSG00000269533, NFU1, GUF1, UBE3D, HMGB2, TAF1C, ENSG00000235042, MED19, SH2B1, RPL26L1-AS1, RPS13, FJX1, LINC01600, WBP2, ATP5MC3, ENSG00000255921, IL10RB, UMAD1, ZNF551,
USP15, IPO5, SOWAHA, MUC1, SMURF1, ENSG00000228015, TTF1, ENSG00000272772, ATP1A1, CFAP119, TMA16, SNHG25, HLTF, SLC2A10, DTWD1, CMAHP, RGS7, FOXN3, LRP11, TDG, H2AZ2, ENSG00000229666, NBPF15, GPC1-AS1, MFNG,
KIF2A, PGBD5, B3GLCT, ORAI1, MT1E, PKIG, MIEN1, ABITRAM, LINC01778, COX19, TAGAP-AS1, NDUFA5, STUB1, SACK1G, LAPTM4A, PLA2G1B, PNN, UBA1, LSS, ENSG00000186448, SIRAL2, ENSG00000232445, FLJ33534, RELN, RPL13AP13,
FERRY3, NUDT16-DT, SLC39A13-AS1, TMEM30A-DT, U2AF2, DCP1A, UBAC1, TSKU-AS1, SCUBE2, WASHC2FP, RSF1, RNF215, FAM131B-AS2, PSMB6, LINC02193, CEP83, FANCE, UBN2, KCNC2, ENSG00000237054, ATP5MC1, ENSG00000217624, DNAJA3, GFRA3, PLPP6,
PRPF39, DLX2-DT, GLP1R, STRBP, DIS3L2, USP27X, RANGRF, UMPS, TMEM51-AS1, HDAC11-AS1, PLXNC1, RNU6ATAC, LCP1, PTPN6, TMEM131L, IFNAR1, AC080013.5, ENSG00000268790, TMCC2, RP9, CD109-AS1, SPACA6, PCDH7, ENSG00000278922, SCAP,
PCSK6, CFAP68, ENSG00000273297, TNFRSF12A, IGF1R, COG8, CPAP, COQ9, CD24, SLC6A15, ZNF443, VEZT, ENSG00000004866, DNPEP, ENSG00000261595, BSN, RBM23, CCDC125, RAD21-AS1, TRAFD1, ENSG00000279523, AC015712.1, RNVU1-27, ZNF219, CCDC142,
MSLNL, TGFBR3, H2BC4, SSBP2, BOD1, SETDB1, PRDM16-DT, TRGJP2, STPG1, PRXL2C, LOH12CR2, SETD3, MSL1, CRIP1, SLC25A35, KIAA1328, SNORA73A, POU4F1, CHD5, SPOUT1, TMPO, TAX1BP1, ENSG00000263293, RPS8, ZNF19,
PPT1, LOC101928053, NOS1AP, INTS7, ZNF668, VAMP1, SLC24A4, FMR1-AS1, ACOXL, VIM, HEATR5A-DT, LOC105372558, DONSON, MIR3663, MINK1, NFKBIE, DEPDC7, POLR1E, HTR7P1, SPATA41, SLCO4A1, KAT2B, MOSPD2, CCNK, LINC02774,
EFCAB6-DT, KCTD20, ADCY9, SAMD5, USP21, HUS1, SNORD118, GFI1B, CD55, PFAS, AK5, AL356481.2, RARB, ESPL1, TMEM237, ENSG00000232480, HSPD1, TRIAP1, DBNDD1, RPL32P27, HLCS-AS1, ZNF747, LLGL2, ATG5, PDK2,
SNX6, GADD45B, ZCCHC18, FAABTP, SPATS2L, ABCC10, LACTB, FBXL20, CLUH, TFE3, SLC66A3, ZNF683, A2M-AS1, ZSCAN2, ENSG00000273217, RAB32, RRAGC, CDC16, ANKZF1, ENSG00000271652, SEC61B, RAD18, MPP1, BBS7, STX16,
SNORD12C, LMNB2, AC068205.1, ENSG00000272663, COX7C, SMAD1, ENSG00000273269, NCAPD2, TJP1, ENSG00000176912, MANEA, USP46, ZNF529-AS1, U47924.2, EID3, ANKRD44, ENSG00000272299, MKLN1-AS, TBCEL, MTM1, PLD2, EAF1, KCNAB2, BABAM2, MTSS1,
FZD4-DT, LOC105369147, PGGHG, CDKN1C, FBXL17, SLC60A2-DT, SLC35B1, AC103876.1, ENSG00000272502, ENSG00000241622, BET1L, ATR, ZBTB8A, ENSG00000231170, ENSG00000273472, SRRM2, TSPAN12, BUD13-DT, ENSG00000204685, SOAT1, PBX2, FOXN3P1, C10orf88, L1CAM, CRYBB2P1,
FBXO21, CACYBP, CFAP221, TSTD1, SLC35H1, IQCB1, ENSG00000258285, SREBF1, ENSG00000254192, ATP6V1B2, OSGEPL1-AS1, LOC100507250, GDPD1, PKMYT1, TMEM94, CAMLG, ENSG00000182257, OSCAR, PRR14, ZNF592, ACER2, CSGALNACT2, TLL2, FLNC-AS1, ZNF138,
ENSG00000260702, TBC1D22B, TREX2, NKIRAS1, FAT4, CTNS, KITLG, PLAUR, SULT1A1, AL121761.1, RNF122, WASHC2A, CCDC85C, ZNF136, PPM1L, ENSG00000276940, PRMT2, LINC01569, CDK14, ENSG00000255054, ZNF875, H2AC14, NHERF1, TTC28-AS1, AKR1E2,
PLCL1, MTFR1L, SPAG4, LINC01132, EDC4, MIR548AW, SLC30A9, MIR320A, MTHFD1, SLC25A3, SF1, AMD1, TGFB2, RDX, RNA5SP155, ARRDC1-AS1, TMEM169, PLXNA1, PTGER4, AC145285.3, CCDC121, ENSG00000234350, ENSG00000255517, PANX1, TXNDC15,
MCMBP, ENSG00000282988, ENSG00000215006, LRRC4B, MRPL35, ACBD4, G3BP2, KATNIP, TLR1, ACOT8, GJA3, FMO5, CTSC, ZNF701, PAQR9, NME4, BTBD2, GSTZ1, BNIP3P1, RBFA, DTWD2, SPTBN1, ENKUR, TIAM1, IRF2BPL,
VPS28, PCNX4-DT, VMA12, FHIP2A, STK11IP, FANCD2OS, SLX4IP, MYCL, FOXP4, MRPS21, PRRC2C, USP54, AC009061.1, MBD6, SUGT1P4-STRA6LP, ATAD3C, MIR2681, RPA2, TCF3, ASF1A, OTX2-AS1, MAGEF1, MYL11, CCNB1IP1, UBXN6,
AC004839.2, ATXN7L2, ZNF316, PTGES3L, LONRF1, BACC1, APAF1, SARM1, MFSD2A, BMP7, ERLEC1, ORC2, PPM1D, DSN1, CAP1P2, TIA1, H1-8, IDH3A, PRKRA, ENSG00000255730, AC020659.2, SIGLEC16, HBQ1, NIPSNAP3A, METAP1D,
DENND5B-AS1, C15orf40, RBM4, RYR2, TMEM101, ENSG00000244513, ENSG00000279329, GSTO2, SNORD33, MAN1B1, KRT8, SH3BP5L, ZNF516-AS1, ZNF17, ROBO1, IRS4, ICMT, ZC4H2, ENSG00000274760, ENSG00000271196, IARS1, S1PR5, ACP4, AP1B1, ENSG00000226386,
ENSG00000276958, MAPK13, EIF3J-DT, RN7SL600P, AC073050.1, ENSG00000279129, ZNF473, GALT, CNPY3, TIMP1, CCDC102B, DELE1, TASOR, GINS3, RPL17, ADGRA2, CDK6, PARP14, ZFHX3-AS1, IFTAP, ENSG00000273249, TPCN1, THOC6, HSPA6, FLJ38576,
TMEM47, ENSG00000263146, MAPKAPK5, TPM3, KIFC2, USP16, ENSG00000279035, FOSB, MPP2, ADM, ASGR1, NRXN3, AC093512.1, EAPP, B3GAT1-DT, NKRF, NDUFS2, STXBP5L, EOLA1-DT, MRM1, VEGFB, PMM1, THSD4, KIAA0513, ULK4
